# FPGS

Organism: Homo sapiens
Source: miEAA, miRTarBase mature

microRNAs (18):
- hsa-miR-7151-3p
- hsa-miR-6778-3p
- hsa-miR-124-3p
- hsa-miR-6807-5p
- hsa-miR-140-3p
- hsa-miR-4758-3p
- hsa-miR-449b-3p
- hsa-miR-4438
- hsa-miR-4740-3p
- hsa-miR-365b-5p
- hsa-miR-8052
- hsa-miR-149-5p
- hsa-miR-874-5p
- hsa-miR-4677-3p
- hsa-miR-365a-5p
- hsa-miR-3199
- hsa-miR-222-3p
- hsa-miR-4286
